Organism: Homo sapiens
Source: DisGeNET, all sources
Class: Neoplastic Process

Score 0.3 or more (2):
TP53, MSLN

Score 0.1 to 0.3 (5):
CTNNB1, ESR1, KRAS, PTEN, ARID1A

Score below 0.1, mostly text-mined (216):
CDKN2A, PGR, ERBB2, MRC1, H3P10, ALDH1A1, BRAF, MLH1, PPP2R1A, DNMT3B, ESR2, IFI27, PIK3CA, POLE, PSMD9, ZNRD2, DCTN6, TMED7, TICAM2, MIR205, TMED7-TICAM2, H3P23, AQP1, BCL2, BRCA1,
BRCA2, CLDN4, EGFR, MSH6, HIF1A, MMP2, NFE2L2, PAX2, S100A4, S100A9, MAP2K4, SMARCB1, HNF1B, ZEB1, TGFB1, TWIST1, EZR, PAX8, CXCR4, EPM2A, CDK2AP2, NDC80, OLFM4, SUB1, RPP14,
RASSF1, LAMTOR2, SF3B6, ELAPOR1, CIP2A, MIR200A, H3P8, ACTN1, PARP1, ADSL, AHR, ALCAM, ALK, AMH, APC, AR, ASS1, RUNX1, CCNA2, CCNB1, CCNE1, CDH1, CDH2, CLU, CLDN3,
CLDN7, CTLA4, DAPK1, DCC, DNMT1, DNMT3A, DUSP1, TYMP, EEC1, ELK3, ENG, ENO2, EPHB1, ETV5, FOXC2, GABPA, GATA3, GPC3, GRP, HCRT, HCRTR2, HMGA1, HMOX1, HP, HRAS,
IGF1R, IGFBP3, CCN1, IL2RA, IL6, IL10, IRF1, JUNB, KIT, L1CAM, LAMC1, LHCGR, TACSTD2, MCL1, MCM2, MDM4, MET, SCGB2A1, AFDN, MRE11, ABCC1, MSH2, MSH3, MSI1, MUC2,
MUC5AC, NEDD9, NME1, NOTCH2, OVGP1, PAK1, PCNA, PIK3CB, PIK3CD, PIK3CG, PRKAA2, MAP2K7, KLK6, PTPN7, PXN, RBP1, RELB, S100A1, S100A6, CXCL12, SFRP1, SFRP5, SHBG, SLC2A1, SLC6A2,
SMARCA1, SMARCA4, SPARC, SPP1, TERT, TIMP2, NKX2-1, TNF, HSP90B1, TTF1, VDR, WT1, CAVIN2, ENC1, CLDN2, ADIPOQ, HOMER2, NAPSA, CXCL14, BCAR1, KLK4, SCO2, NDRG1, EMG1, IGF2BP3,
IGF2BP2, GALNT6, SPEN, CIC, SIRT4, LPAR3, MYOF, EML4, CD274, ADIPOR1, ING4, LINC00328, FBXW7, DEPDC1, EMSY, PCDH10, DENND1A, GOLPH3, SOX17, GINS3, DEPTOR, CDCP1, FSD1, ADIPOR2, CCNL2,
FSD1L, IMMP2L, MUC16, SPPL3, CD200R1, IL4I1, MIR141, MIR143, MIR145, MIR181C, MIR191, MIR206, MIR22, MIR369, MIR381, CD24

Disease: Carcinoma, Endometrioid
UMLS: C0206687
